Galeorhinus galeus: curated Gene Ontology annotations
Source: UniProt-GOA
Evidence codes: ISS sequence or structural similarity

removal of superoxide radicals (biological process, GO:0019430)
- mb (Myoglobin): involved in, ISS

nitrite reductase activity (molecular function, GO:0098809)
- mb: enables, ISS

oxygen carrier activity (molecular function, GO:0005344)
- mb: enables, ISS

peroxidase activity (molecular function, GO:0004601)
- mb: enables, ISS

sarcoplasm (cellular component, GO:0016528)
- mb: located in, ISS
